# amidophosphoribosyltransferase activity

Organism: Pseudomonas aeruginosa PAO1
Source: Gene Ontology annotations
Aspect: molecular function
Evidence codes: IBA biological aspect of ancestor; IEA electronic annotation

Catalysis of the reaction: 5-phospho-beta-D-ribosylamine + L-glutamate + diphosphate = 5-phospho-alpha-D-ribose 1-diphosphate + L-glutamine + H2O.

Genes annotated directly (1):
- purF (amidophosphoribosyltransferase): enables, IEA; IBA

Identifier: GO:0004044
Parent terms: is a pentosyltransferase activity
